Organism: Rattus norvegicus
Source: Gene Ontology annotations
Aspect: biological process
Evidence codes: IBA biological aspect of ancestor; IEA electronic annotation; ISO sequence orthology; ISS sequence or structural similarity

Genes annotated directly (4):
- Atp5mc1 (ATP synthase membrane subunit c locus 1): involved in, IEA; ISS; IBA
- mt-Atp6 (ATP synthase 6, mitochondrial): involved in, IEA; ISS; IBA; ISO
- Atp5f1b (ATP synthase F1 subunit beta): involved in, IEA; ISS; ISO
- Atp5f1a (ATP synthase F1 subunit alpha): involved in, IEA; ISS; IBA; ISO

Genes annotated directly: involved in, IEA (14):
Atp5f1e, Atp5mc1l1, Atp5mc2l2, Atp5me, Atp5mg, Atp5mgl3, Atp5pf, Atp5po, ENSRNOG00000066253, LOC100361879, LOC120094262, LOC120097069, mt-Atp8, Taf3

Genes annotated directly: involved in, IEA; IBA (7):
Atp5mc2, Atp5f1d, Atp5pb, Atp5pd, Atp5mc2l1, Atp5f1c, Atp5mc3

Further genes annotated to more specific terms (7):
Stoml2, Mims2, Sdhb, Sdhc, Atp5mf, Sdha, Sdhd

GO term: proton motive force-driven ATP synthesis
The chemical reactions and pathways resulting in the formation of ATP driven by transport of protons across a membrane to generate an electrochemical gradient (proton-motive force).
Identifier: GO:0015986
Parent terms: is a ATP biosynthetic process
Child terms with annotated genes: proton motive force-driven mitochondrial ATP synthesis (20)
